# PMC5395742-13045 2017 449 MOESM1 ESM.xls-HCCLM3 Vs MHCC97L up-Unnamed 20

Organism: Homo sapiens
Source: Enrichr library Rummagene signatures
Set type: gene sets mined from supplementary tables of open-access papers
Resource: https://rummagene.com/

Labelled up (897):
SRRT, WWC2, ZNF726, NFASC, CADPS2, DDX11L8, LYPLAL1, PSIP1, MAGI2, TDRKH, PEX11G, COL5A3, SSC5D, PSPC1, SCAF4, CLDN18, INPP5F, C8orf44-SGK3, TNPO3, SETDB1, CD320, HHATL, EHBP1, TRIM52, WASH4P,
SLC2A9, AFF2, F11, RUNX1, NRIP1, TAF9B, LYSMD3, SH3BP5L, CRKL, CBX7, ELF3, GOLGA7B, MOCOS, DPY19L3, HOXA3, XCL2, PEX1, MZT2B, TREX1, KIF11, ADGRV1, ALKBH7, SLC16A4, NEDD4L, CXCL3,
TOMM22, APC2, KPTN, ABHD6, DYRK2, EMC10, FAM86B1, PUF60, CNTNAP3, DDX4, PTPRN, FXR1, SERHL2, ENOX1, CLCC1, ALDH7A1, PXMP2, PTPA, EIF2B3, PTH2R, GRHL1, PDZD2, ALG1L2, TTC39A, ZDHHC12,
ADAT2, TRIM23, TRAPPC13, ERGIC3, PTPN3, TRIP11, TRAF3IP3, AS3MT, SSX9P, ARMC2, RNFT2, ALPI, HYCC2, LRBA, MAGI1, CAMTA1, ST8SIA6, ARMC1, NTN1, BDNF, DUSP16, GFPT1, ECHDC2, NUTM2E, AFF4,
RPAIN, SSX4, DBH, GARNL3, RPL37AP8, SLC16A1, CEP72, KCNE4, PDE2A, SLC39A10, HEBP1, GPC3, MUC2, HOXA13, CEP57, ZFAND1, TOX4, LRRC37A2, SLC12A9, SPATA6, RBPMS, BRWD3, SPTLC1, XCL1, FHIT,
LRRC8C, CSTF3, TADA1, RASSF8, MAN1B1, BBIP1, SEC24B, AKT3, TRPM5, SHISA4, FAT3, PXDC1, SLC6A17, ZNF143, CAPN15, IRF2BP2, FAM151B, PIKFYVE, CHKB, DENND1B, SUN2, AHRR, NR2C2, OR4F21, LRRC37B,
ZNF561, GASK1B, ZNF32, L1TD1, CACNA1G, SCUBE3, CEBPZ, RNPEP, FUT2, CLSPN, SMARCE1, PDE12, NR6A1, GTF3C3, ZSCAN2, MAFK, TMEM221, GALNT7, PRKAG1, FBXL13, PGM3, ARMH4, GCC2, SSX2B, NUCB1,
ALDH3B2, MDGA1, SZRD1, SLC1A5, LMAN2, CTXN1, ADAM32, OR4F16, TMEM62, EPGN, NUP88, CANX, KCNQ1, ENTHD1, MAPRE2, EEF1G, SPATA2L, SERINC5, PACRG, ANKRD13C, MRGPRG, IL6R, TSBP1, ZBTB47, TAF3,
METTL15P1, COL18A1, HSFY1, ATP13A5, AFAP1, RAP2C, CCNE2, ADORA2A, SGK3, TMEM147, BMP8B, NPHP1, SSX5, NINJ2, PCNX4, SLC35A3, STK3, LTBP1, BRD3, CSNK1D, AGO1, BRD7, ALKBH3, AXDND1, UBAC2,
LCAT, ZER1, DPH3P1, TP53INP1, IQCJ-SCHIP1, FAM110B, DCBLD2, FNBP1, GTF2I, NARS2, ZNF718, CD274, CACNG8, CCNC, SLC29A3, ZNF326, CCNQ, SELENBP1, ZNF652, PGAP2, PKD1L3, MACROH2A1, EFCAB3, SLCO4A1, TVP23C-CDRT4,
PITPNB, USP47, RARB, RAB3GAP1, CCDC74A, TEPSIN, NFIB, EPB41, CEBPA, ABRAXAS1, LRRC7, WLS, TMEM263, PAXIP1, ADAM33, U2SURP, ASB6, MAP3K14, TRAPPC1, NRDC, DUSP8, HIKESHI, RGS7, OR4F29, CCDC18,
PHF21B, TRAP1, PAX6, MIEN1, TAF1A, RFFL, TMEM151A, PIGP, ERAP1, DRC8, STAG2, NKTR, ZNF638, TTYH2, SSX8P, BST1, RRP7A, PCED1B, PPM1G, NDUFA7, PLXNA2, BTBD19, UBALD1, JPH3, HEPHL1,
RSBN1L, NAT14, FGFR1OP2, DSTYK, ENG, LPIN2, MACC1, ATRIP, FUT8, CROT, CNTLN, SRPK2, SPATA32, CLTA, RAB2B, TUBA4A, MRPS30, VIM, BRD4, DOP1A, NMBR, TJP1, ITSN1, ZNF490, CKMT2,
USP21, POM121C, S100A16, HIVEP3, ATG7, MYRIP, HSD11B1, CD84, NUP98, TVP23C, DDX11, TNFRSF14, GFOD2, STIM2, MVD, SYTL4, ARL13B, SPTLC2, TTC29, ILRUN, CXCL2, ZNF516, TSNAX, RIC1, BTG3,
ST7, WASHC1, CXCL1, SNED1, HOXB6, HS3ST4, DPH3, TRIM28, CDK10, TRIM24, NR3C1, PPP3CB, OR4F3, THUMPD3, TTYH1, ASCC3, EPN3, WHR1, FSTL4, RAB3B, NEK2, ACOT13, SCML2, LBX2, BIN3,
WAPL, GAPDHS, MAPT, PHC3, EPS8L3, KIF23, SPEN, BORCS5, ABHD5, CHD8, PDCD6IP, ST3GAL3, HSPA4L, EEF2KMT, RPL37A, FAM169A, FBXO34, CDRT4, ZFHX3, LEKR1, GRHL3, SWT1, TIPIN, PTOV1, JAM3,
KPNA1, DNAAF19, GLRX5, CBR3, RAE1, UBE2E2, DMXL1, MZT2A, ATP6AP1, TRRAP, DES, CARNMT1, HACL1, TMED5, ADGRG2, MRPS28, MAT2A, SCHIP1, NUTM2B, CERKL, RPS14, DIAPH2, SPDEF, DLGAP4, CEP295,
DENND1A, G0S2, COL4A3, PCDHB14, SSX2, PTP4A1, TSPAN4, RABL3, INTS9, FAF1, NUP50, SLF2, TBC1D5, CALCA, ZFAND2A, SRA1, TRAPPC6B, GSK3B, USP27X, TMED4, CCDC158, CNTNAP3C, SLC38A2, TXNRD3, PRR15,
ANKMY2, ARIH2, SPAG17, DPP10, ZNF562, ENPP1, C1QTNF1, SSX7, RINT1, ITGA3, DEAF1, ARL8A, URB1, IPO5, TMEM140, NNT, STAG3, TAX1BP3, CNST, IDH1, CEP85L, ARMC9, ALPG, POPDC3, ACOT4,
B3GALT1, TVP23B, ABTB1, TLR4, GNPTG, MCMDC2, RAI2, BTBD2, EIF1AY, IPO11, LIMS1, FYB1, TTC3, ZDHHC3, ENTPD1, POLR3B, GLYCTK, ESF1, ALPP, GHRL, FUT2BP, CRPPA, ISL1, RGMB, ERCC6L2,
SERHL, IQCH, SLC9A9, PRKAG3, EOLA1, PPM1A, INO80D, EOLA2, LPP, ZEB2, TOM1L1, DGCR2, NDUFAF5, TRPV2, FRMD4A, PARG, ROBO1, SHC3, CNN3, EYA4, ARHGEF9, NUTM2A, SFPQ, LMO2, BIRC8,
DDX12P, KIAA0825, AGPAT4, CELSR3, VPS26C, MYL9, SUCO, PLGRKT, OPTN, ITGAL, TNXA, CAMSAP1, KLHL1, DR1, PHF14, WASH6P, EIF1AX, CDC123, CDKAL1, PAQR5, DLAT, MAP4K3, KLHDC2, PCGF1, ZBTB46,
DDN, CRIM1, KANSL1L, MACF1, IL17RA, LSM5, RRP7BP, PARP8, EPHA4, CYP20A1, SDCCAG8, H3-3A, PCDH9, CACTIN, PITRM1, PDE5A, CSRP1, NUP210L, ABHD11, FRAT2, HORMAD2, PCNP, IL17D, A1CF, TSKU,
KRTAP5-7, KIF26B, LRRC37A, NUTM2G, WASH3P, DTYMK, ASTN2, KATNAL2, MRPS22, ZNF609, DRC3, TFAP2A, METTL15, SIK2, LAMA5, DUSP7, HOXA4, SLC38A4, LHX1, SLC27A5, RRP1, IGSF1, PPOX, NUP153, TLDC2,
LMOD1, PBRM1, PITPNM2, STEAP3, HOXA5, QKI, ZNF628, TUT1, CTBP1, STX17, TSGA10, PDCD6, KIF19, NUDT13, MUSK, HOMER1, STXBP4, ART3, CALHM2, FGD6, CENPF, ARHGEF26, SLC22A16, PELP1, BCR,
RABGEF1, DNER, KRTAP5-10, RAB3GAP2, SLC30A4, TIPARP, ISY1, CYP21A1P, SMARCA5, ZNF728, LRRC75A, TGIF2, CTSH, PHB1, CLDN14, GPBP1L1, KLHL2, JMJD4, FAR1, GIMAP6, AP2B1, TUFT1, ZNF732, SLC25A25, EIF4EBP2,
ZNF266, CHL1, BMP8A, VPS13B, HSD17B1, NDUFAF6, SET, SPATS2, TBXA2R, CSPG4, ATG2B, GOLGA4, CFAP52, ENTPD6, WDR45, XIAP, COLQ, KIAA1217, SPPL2C, RHPN1, PIAS2, PCBP2, CPLANE1, BRCA1, ALKBH2,
LRRC41, FSIP1, VAPB, ZFYVE9, ST6GAL2, MAPK14, AGO4, APLNR, ZNF716, WASH2P, SCIN, CATIP, LGALS8, PIN4, POM121, POM121B, ZSCAN30, NUTM2D, WDR90, SCOC, FEM1C, PTTG1IP, EGFLAM, CHODL, SLC18A2,
PUM1, SLC22A4, KLHDC9, USH2A, SPTBN5, GNB1, KCNJ10, PARD3, FBXL20, EFCC1, ARFIP1, PIGK, GPC1, YPEL4, SLC39A12, MOB2, CCDC50, PDP2, PROX1, CFLAR, SSX3, H3-5, SIN3A, TTC28, SSX4B,
BIRC3, ZCCHC9, POLR1E, EPHA2, KRTAP5-2, GLG1, MORN1, PTPN23, FAM185A, MGAT3, IL17RB, SETSIP, ATXN3, ALG1, OGFR, DDX59, UBXN6, ZNF595, PANX1, THSD7A, ZNF708, SELENON, MFAP3L, TBC1D22A, EMC1,
HDAC4, ITPR1, LRIG1, TNXB, FOXD3, SLC4A2, HDAC2, NKD1, RANBP2, SECISBP2L, CRTC1, TFDP2, CBY1, PDCD4, HOXB5, GTF2F1, FAM107A, EIF1B, CLASP2, HAND2, COLEC11, PRKCE, ELOA, FLVCR1, FUT4,
CHKA, TRAM2, COL26A1, CYP11A1, SCCPDH, UCHL5, HOXA2, ATAD1, ITGA4, DUSP4, HP1BP3, TMEM255A, PPP1R35, NAPA, CCDC73, ZCCHC17, CFAP47, SLC12A2, C1QBP, TRIM33, SIX5, ZNF496, SLC9A3, TAPT1, TMEM51,
UBR4, ADGRD1, CYP21A2, ZNF90, ISY1-RAB43, AP1AR, HOXC10, FKBP5, LRP2BP, TMEM41B, ANKRD44, RB1CC1, CDK13, ZNF688, EIF4G2, TTC39C, CLEC4A, P2RX6, COX11, FAM86B2, MYSM1, UXS1, MTHFD2L, IQUB, DTX2,
GSTM3, DCAF8, ZNF365, WDR76, PDCD1LG2, PRKAR2A, ATP12A, JAK1, RAB11B, MRNIP, ADAM12, PLA2G4C, ARL5B, LDB1, SSX6P, PRDX6, SH3PXD2A, LIN7C, UNKL, TMEM245, MTFR1L, ING2, CRAT, SGPP2, HSFY2,
PVRIG, GDI1, SSX1, PDLIM4, DSP, HS3ST5, COA6, HK2, CEL, NUTM2F, STX8, ZNF117, DUSP5, EPN2, HOXC6, MAGEC2, HAS2, REV3L, BCAT2, AIFM3, TEX11, C1GALT1, LRRC37A3, POLE4, MYH9,
MANSC1, BTD, SHOC2, THAP7, THADA, TMEM44, HK1, HOXA1, PRKAR1B, HOXC4, GAD1, CNTROB, MAP3K4, CNTNAP3B, ZFTA, GRIK1, ZBED3, RNF185, ANAPC5, GABRR2, SPCS3, CCDC74B

Study: PMC5395742
